Organism: Bos taurus
Source: Gene Ontology annotations
Aspect: biological process
Evidence codes: IEA electronic annotation

Genes annotated directly (2):
- PRF1 (perforin 1): involved in, IEA
- STXBP2 (syntaxin binding protein 2): involved in, IEA

Further genes annotated to more specific terms (33):
VAMP8 CORO1A CEBPG FCGR2B STX11 G3X7K3 FCGR3A ARL8B NKG7 ELANE FCGR1A VAV1 ULBP17 A0A3Q1NAG4 HCST CD226 LYST KIF5B NECTIN2 EMP2 ULBP13 PCYOX1L GRB2 PIK3CB TREM1
LOC783508 NFKBIZ CTSH G3N2K2 FCGR2A ULBP21 PLEKHM2 LOC100336795

GO term: leukocyte mediated cytotoxicity
The directed killing of a target cell by a leukocyte.
Identifier: GO:0001909
Synonyms: immune cell mediated cell death; immune cell mediated cell killing; immune cell mediated cytotoxicity; leucocyte mediated cytotoxicity
Parent terms: is a cell killing; is a leukocyte mediated immunity
Child terms with annotated genes: antibody-dependent cellular cytotoxicity (4); T cell mediated cytotoxicity (6); natural killer cell mediated cytotoxicity (22); neutrophil mediated cytotoxicity (3)
